Organism: Dictyostelium discoideum
Source: Gene Ontology annotations
Aspect: molecular function
Evidence codes: IEA electronic annotation

Genes annotated directly (1):
- CYP51 (cytochrome P450 family protein): enables, IEA

GO term: sterol 14-demethylase activity
Catalysis of the reaction: a 14alpha-methyl steroid + 3 O2 + 3 reduced [NADPH-hemoprotein reductase] = a delta14 steroid + formate + 4 H+ + 4 H2O + 3 oxidized [NADPH-hemoprotein reductase].
Identifier: GO:0008398
Parent terms: is a oxidoreductase activity, acting on paired donors, with incorporation or reduction of molecular oxygen, reduced flavin or flavoprotein as one donor, and incorporation of one atom of oxygen; is a demethylase activity
